Term: neural retina
Species: Homo sapiens
Database: TISSUES (Jensen lab), knowledge channel; confidence from 1 to 5
Description: Layer of nerve cells in the retina, embryologically part of the brain. The incoming light passes through nerve-fibres and intermediary nerve cells of the neural retina, before encountering the light-sensitive rods and cones at the interface between neural retina and the pigmented retinal epithelium.
Identifier: BTO:0000929
Parent terms: part of retina
Aspect: BrendaTissueOBO

Genes annotated directly (2):
- PDAP1 (PDGFA associated protein 1): confidence 4, UniProtKB-RC
- CLUL1 (clusterin like 1): confidence 4, UniProtKB-RC
